mitochondrial magnesium ion transmembrane transport
Homo sapiens, Gene Ontology annotations

The process in which a magnesium ion (Mg2+) is transported across a mitochondrial membrane, into or out of the mitochondrion.

Identifier: GO:0045016
Parent terms: is a magnesium ion transmembrane transport
Aspect: biological process
Evidence codes: IBA biological aspect of ancestor; IDA direct assay; IMP mutant phenotype

Genes annotated directly (2):
- SLC41A3 (solute carrier family 41 member 3): involved in, IDA PMID:27302215
- MRS2 (magnesium transporter MRS2): involved in, IMP PMID:11401429; IMP PMID:18384665; IBA
